# LBD domain binding

Organism: Mus musculus
Source: Gene Ontology annotations
Aspect: molecular function
Evidence codes: IEA electronic annotation; IPI physical interaction; ISO sequence orthology

Binding to a protein's ligand binding domain (LBD) domain, found in nuclear receptors. In general, the LBDs consist of three layers comprised of twelve alpha-helices and several beta-strands that are organized around a lipophilic ligand-binding pocket.

Genes annotated directly (2):
- Pparg (peroxisome proliferator activated receptor gamma): enables, ISO
- Spon1 (spondin 1, (f-spondin) extracellular matrix protein): enables, IPI with Lrp8 (occurs in neuron; has input Lrp8) PMID:16227578

Genes annotated directly: enables, IEA; ISO (5):
- Prox1 (prospero homeobox 1)
- Cited1 (Cbp/p300-interacting transactivator with Glu/Asp-rich carboxy-terminal domain 1)
- Rxra (retinoid X receptor alpha)
- Med1 (mediator complex subunit 1)
- Cited2 (Cbp/p300-interacting transactivator, with Glu/Asp-rich carboxy-terminal domain, 2)

Identifier: GO:0050693
Synonyms: ligand binding domain binding
Parent terms: is a protein domain specific binding
